negative regulation of T-helper 1 cell differentiation
Homo sapiens, Gene Ontology annotations

Any process that stops, prevents, or reduces the frequency, rate or extent of T-helper 1 cell differentiation.

Identifier: GO:0045626
Synonyms: down regulation of T-helper 1 cell differentiation; down-regulation of T-helper 1 cell differentiation; downregulation of T-helper 1 cell differentiation
Parent terms: is a negative regulation of immune effector process; is a negative regulation of T-helper 1 type immune response; is a negative regulation of T-helper cell differentiation; is a regulation of T-helper 1 cell differentiation
Regulates: negatively regulates T-helper 1 cell differentiation
Aspect: biological process
Evidence codes: IEA electronic annotation; ISS sequence or structural similarity

Genes annotated directly (3):
- TNFSF4 (TNF superfamily member 4): involved in, ISS
- JAK3 (Janus kinase 3): involved in, ISS
- ASCL2 (achaete-scute family bHLH transcription factor 2): involved in, IEA
